Hematopoietic stem cells, Blood
Homo sapiens, singleCellBase

Papers: Ex vivo Human HSC expansion requires coordination of cellular reprogramming with mitochondrial remodeling and p53 activation | Single-cell transcriptomic landscape of nucleated cells in umbilical cord blood | Single-cell analysis of bone marrow_derived CD341 cells from children with sickle cell disease and thalassemia | An optimized workflow for single-cell transcriptomics and repertoire profiling of purified lymphocytes from clinical samples
Tissue: Blood

Markers, PMID 30348672 (1):
CD34

Markers, PMID 31049560 (4):
CD34, CD74, FLT3, SOX4

Markers, PMID 31049560 (4):
CD34, CD74, FLT3, SOX4

Markers, PMID 31697810 (2):
THY1 CD34

Markers, PMID 32042039 (1):
CD34
